Organism: Homo sapiens
Source: miEAA, miRTarBase mature

microRNAs (6):
- hsa-miR-2682-3p
- hsa-miR-6781-3p
- hsa-miR-6819-3p
- hsa-miR-6877-3p
- hsa-miR-7109-3p
- hsa-miR-7160-3p

microRNA set: RNF39
